Transcription factor: ADNP (activity dependent neuroprotector homeobox)
Species: Homo sapiens
Database: ChEA3 tissue library, muscle
Content: genes co-expressed with the factor in samples of this tissue

Co-expressed genes (299):
BCL9, ARID1A, PLAGL2, SETD5, PUM2, MEX3A, GNAS, LSM14A, IGF2BP1, PRRC2B, NCOA6, VANGL2, POGZ, XPO7, PHC1, GLI3, PTPRD, ZNF711, HNRNPA3, EP300, IREB2, PROSER1, ZBTB34, PRRC2C, ATXN7L3B,
PBX2, ABI2, NOL4L, USP42, HNRNPD, SMARCC1, KHDRBS1, SMG7, PRDM11, SALL2, BAZ2A, DCAF7, ASXL1, ZBTB5, ZMYM3, SNRNP200, TCERG1, AUTS2, ANP32A, TRIM24, RNF44, CBX5, ADGRL1, NASP, MAML3,
LARP1, TAB2, RUNX1T1, MBTD1, CSNK2A2, SSBP3, ASXL3, TIA1, CBX2, NLGN3, ILF3, RCOR1, TTLL4, HIC2, MAML1, CNOT6, PCDH7, SIN3A, NSD3, ZNF827, MTCL2, ZKSCAN8, HDAC2, GTF3C4, ZNF618,
SON, CPSF6, RBFOX2, PATZ1, PABPC4L, SMO, HNRNPUL1, WAC, RNF38, USP51, CCNJ, TRRAP, BCORL1, ZNF704, CBL, EP400, ZCCHC3, ZNF521, CXXC4, PNN, WBP11, ZNF318, ARHGAP42, HNRNPH3, NUP214,
DSC2, YLPM1, SRRM2, NAV2, ZBTB39, PNMA8A, TET3, NINL, ARL5B, SEMA6A, NSUN7, IPO9, RBBP4, KIF26B, AFDN, ISYNA1, EPB41L3, ZBED3, ZFP36L1, MLLT10, NETO1, SMC3, GSE1, ZNF664, UBAP2L,
NECTIN1, SPIN4, MDFI, RP11-415I12.2, MAP3K1, PLEKHG4B, IGF1R, RPL5, TSPAN18, ELAVL1, GRIP1, DSG2, ZNRF3, HNRNPA0, IGSF3, TGIF2, SCAF4, POM121, CTPS2, MACROH2A1, RAD21, IGF2BP3, TJP1, QSER1, SGPL1,
HS6ST2, CNOT1, MACROH2A2, GGA2, STRBP, RSF1, CTTNBP2, PAPOLA, CCNI, PHF21B, BMF, DNMT3A, HUNK, CTNND1, NYNRIN, ASH2L, SINHCAF, POM121C, KDM3B, FOXP4, TDRP, ZNF334, ZMIZ1, NIPBL, HNRNPDL,
GID8, SAP130, FIGN, SMARCA4, AKIRIN1, TTC28, ACVR1B, TBX20, MSH2, SPTBN2, POGK, KLHL23, FAM117B, MSH6, CCNT2, PCDHA3, SDK2, CSRNP3, NXPH2, PRICKLE1, DSP, CHD7, ZC4H2, SRSF11, VGLL4,
HMGA2, PHF21A, PITPNB, DVL3, DCHS1, SMARCD1, LEF1, CMTM4, SF3B1, ADNP2, N4BP2, TSPAN12, DENND5B, TOP2B, MGAT3, DIP2B, UNK, CCNJL, ZC3H13, NUDT4, RAI1, NUCLEOLIN, UNC5C, FRMD4B, PROM1,
PIAS1, SRRM1, ZNF608, SEMA6D, SPSB4, PRRC2A, PLEKHA8, FUS, E2F5, DDX42, FBN3, TRIM33, AGPAT4, RPRD2, SEPTIN3, WNT3, SRSF6, HCFC1, LUC7L3, KHSRP, DNAJC6, SYNGAP1, ETV1, SPPL3, ZMYM2,
HOOK1, PANK3, WASL, MKI67, TCF3, CHD4, EIF4EBP2, SOX12, TRIM71, ACVR2B, GATAD2B, FGFR2, LIN28B, KIAA1549, MYOCD, INTS6L, HNRNPA2B1, UNC5D, FNBP1L, CASP2, BRD3, PBX1, QPRT, FXYD6, SIPA1L2,
TUB, BCL11A, SMARCA1, KCTD12, MARCKSL1, RYBP, SLC6A16, KDM1A, PRPF38B, MATR3, MARK1, NLGN4X, H3-3A, KCNMB4, PKP2, GLCCI1, RBM12, C1orf226, DHX36, ELFN1, F7, HNRNPA1, ARID3A, DNMT3B
